Organism: Macaca mulatta
Source: Gene Ontology annotations
Aspect: biological process
Evidence codes: IEA electronic annotation

Genes annotated directly (3):
- UBXN2B (UBX domain protein 2B): involved in, IEA
- NSFL1C (NSFL1 cofactor): involved in, IEA
- GSK3B (glycogen synthase kinase 3 beta): involved in, IEA

GO term: negative regulation of protein localization to centrosome
Any process that stops, prevents or reduces the frequency, rate or extent of protein localization to centrosome.
Identifier: GO:1904780
Synonyms: down regulation of protein localisation to centrosome; down regulation of protein localization to centrosome; down-regulation of protein localisation to centrosome; down-regulation of protein localization to centrosome; downregulation of protein localisation to centrosome; downregulation of protein localization to centrosome
Parent terms: is a negative regulation of protein localization; is a regulation of protein localization to centrosome
Regulates: negatively regulates protein localization to centrosome
